# SOCS5

Organism: Homo sapiens
Source: Harmonizome dataset Pathway Commons Protein-Protein Interactions
Set type: interacting protein
Association: protein-protein associations from low-throughput or high-throughput protein-protein interaction data
Measurement: association by data aggregation

suppressor of cytokine signaling 5. The protein encoded by this gene contains a SH2 domain and a SOCS BOX domain. The protein thus belongs to the suppressor of cytokine signaling (SOCS) family, also known as STAT-induced STAT inhibitor (SSI) protein family. SOCS family members are known to be cytokine-inducible negative regulators of cytokine signaling. The specific function of this protein has not yet been determined. Two alternatively spliced transcript variants encoding an identical protein have been reported. [provided by RefSeq, Jul 2008] (NCBI Entrez Gene Database, 9655)

Genes (57):
FN3K, ALK, PLCB2, PTPRK, MEP1B, ARHGAP9, IL4, INSL6, MTIF2, EIF4B, EGFR, LMNB1, KRT74, KIT, CDK13, IL4R, PIK3R2, MAP3K1, SH3GL3, MARK1, MET, APP, PLCG1, ITPR3, MAPK8IP3,
JAK2, IRF7, EPHB3, PDLIM5, STAT3, MAP2K7, IL2RG, DCUN1D1, GAK, RAD17, MAP2K4, KRT18, EPHA1, UBASH3A, JAK1, SMC6, IRS4, ELOC, TMBIM1, ITK, MYLK, NPM1, CASP3, SOCS1, JAK3,
DGKZ, PPP2R5E, RAB35, PDX1, UBC, MAP3K5, CENPF

Link: http://www.ncbi.nlm.nih.gov/gene/9655
